Organism: Homo sapiens
Source: Rat Genome Database disease ontology annotations
Evidence codes: IAGP association of genotype and phenotype

Genes annotated directly (1):
- FRMD7 (FERM domain containing 7): IAGP from ClinVar; IAGP from ClinVar PMID:25741868

Disease: Nystagmus 5, Infantile Periodic Alternating
Identifier: DOID:9005901
Synonyms: Nystagmus, Infantile Periodic Alternating, X-Linked
Parent terms: is a X-linked monogenic disease; is a congenital nystagmus
